Gene list: KYSE-510
Species: Homo sapiens
Database: Enrichr library DepMap WG CRISPR Screens Sanger CellLines 2019
Set type: genes whose CRISPR knockout reduces the fitness of a cancer cell line
Resource: https://depmap.org/

Genes (603):
EIF1AY, ZCRB1, TYMS, PSAT1, H2BC17, CDIPT, FES, MRPS28, BIVM, GTF2H2, CTPS1, BOLA3, SART1, NRDC, VPS54, CFL1, USE1, TBCC, MMS19, NOC3L, RPL10, CLPB, IPO7, LAMTOR1, RFC1,
CTU1, PIK3CA, VTI1B, CLASRP, ORC3, PPRC1, EMC7, H2AC12, NELFE, NSMCE4A, VHL, SVBP, OIP5, ZFAND5, ACTR3, LCE2B, LGALS7B, CDIN1, IMMT, CEPT1, RUMY4, ATP5PD, GATB, MRPS33, MRPL37,
SHLD2, NDUFS5, WDR46, PIK3R4, ZNF705D, H2AC25, DDX1, PDE6H, BIRC2, GABPB1, INTS14, MRPL43, SIGLEC11, VEZF1, VDAC3, COX19, ZFP69, ACIN1, MRPL50, VMA22, SRP14, VPS37A, MBTPS1, NOC4L, EIF2B1,
SRP72, PIGY, ING2, NDUFA5, CCNB1, TM2D2, TBL1XR1, DHPS, COMMD3, MCL1, LIAS, ATP5ME, PPP2R3C, METAP1, ANGPTL5, DEFB104B, BMI1, SNRPC, ALKBH3, RGS13, POU5F1B, DROSHA, EEF2KMT, OXA1L, POLR2M,
RBM7, MRPS5, NHLRC2, ATL2, GOLT1B, CFLAR, LIMS1, CCDC12, CPSF4, TAFAZZIN, NANOGNB, MRPL39, MRPS31, NDOR1, RFPL4A, KNTC1, FECH, WDR74, TAF8, NDUFC2, RHOA, YME1L1, CUL2, GAR1, CIAO2A,
MAGEA2, NKAPD1, NDUFC1, MCTS1, NSMCE3, PHGR1, MRPS17, POTEG, FAR2, WAC, TSEN2, FAM50A, DIS3, HUS1, TRIM49, MOB4, LCE1C, ICE2, TRMT6, MAPK1IP1L, EAPP, VPS29, ZNHIT3, PAXBP1, PSG5,
DHX33, MRPL41, H4C14, SUCLA2, COQ2, NXT1, PDZD9, MRPS18A, HYOU1, FCER1A, NELFA, LRFN3, ACTR1A, ELP2, LAGE3, KTI12, KRTAP5-8, TTF2, SCAP, NDUFV1, ELP6, ASCC1, FDPS, TFAM, ASH2L,
PSMD8, TDP2, ZNF273, SASS6, CAB39, MRGBP, LRRC4C, PIK3C3, RNF168, MIOS, ZNF593, MRPL11, EEF1G, VEZT, PPIE, SUMO1, MPHOSPH6, MRPS25, RPS19BP1, SPRR2G, SPRR1B, CD177, PARL, RRP36, ANKMY2,
SRPRB, CSTF1, IL9R, TMEM41B, IQCB1, SMIM3, IGLON5, BDP1, RNASEK, ATP5MGL, NOP53, H4C11, STXBP3, ARHGEF7, RMI1, DOHH, WARS2, PPAT, HLA-A, NOL11, H2BC5, XRCC2, ZNF212, NCK1, GMNN,
CIT, AIRIM, DPH1, ING3, ZNHIT6, RGP1, YARS2, ISCA1, PLAC1, COQ4, THG1L, H2AC20, AASDHPPT, TUBG2, BUD13, MBTPS2, ACTR8, MTRR, WDR24, UPK3BL1, ADAT3, USP8, LLPH, MRPL35, GPHRA,
SRSF6, PFN1, TMX2, CWF19L2, STEEP1, PTCD3, PTPMT1, DNAJA4, OLA1, MOCS3, PSMC5, GNB1L, PRPF39, POTEE, NOP9, EMC2, CFC1, SNAP23, CKS2, MCMBP, USP36, MRPL51, MRPL42, TMEM167A, H2AC11,
LRP12, PSG2, GTF3C4, ZBTB41, SEC61B, NDUFV2, DEFB103B, IER3IP1, PRDM10, NFU1, COG3, ELP5, SERBP1, DNAJB6, PPP2R2A, PRORP, VPS45, STX4, WDR7, COG7, NSUN4, RPN2, EIF4E2, EMC3, TOMM20,
COX7C, TAAR1, VNN2, METTL5, ENO1, COG8, ACLY, C1D, DCUN1D1, MTFMT, XRN1, IDI1, PPP1CA, PITRM1, ARL4A, MRPL16, MAD2L1BP, SLC7A1, SKAP2, ZNF845, MT1H, H2BC21, WNK1, LCE3D, MTPAP,
TCP10L2, ETFRF1, TAF2, AMY1B, DNAJC11, NDUFA1, TGIF1, MYH9, AIFM1, IPO5, TPI1, MRPL10, POLR1D, UBA3, RAB6A, NDUFAB1, REV3L, LGALS9, HGS, GTF2H3, ZC3H13, S100A7A, SAMD9L, RTRAF, UBE2N,
C6orf89, DDA1, NOTCH2NLA, SUPT4H1, CRLS1, ORC5, CD9, CD3D, SSBP1, RBM18, DCTD, RTEL1, APIP, MMGT1, HIBCH, CHKA, DNAJC24, NDUFB8, TELO2, HSD17B12, VMA21, AP3S1, NACA, WDR83, CCNYL1,
DICER1, MYBL2, ZMAT2, XPO5, SOFU1, MVD, DDX55, PTDSS1, FKBPL, CFAP20, PAICS, ATP5F1B, HTRA2, DDX19A, PARS2, TSEN34, TMEM242, MLST8, WDR55, CHMP5, MRPL57, VPS16, COPS3, POU5F1, ANLN,
CAMSAP2, SOD2, COX20, HPCAL1, SURF6, CCDC51, GFER, KIF20B, PLA2G7, LTF, GET3, CHCHD3, STN1, MTRF1L, TUBB4B, COG1, KLF16, ZNF431, MRE11, CEP55, NDUFA8, NDUFS2, ZNF382, RBM28, LSM10,
NR2C2AP, POLR1E, ASCC3, RALBP1, NBAS, MRPL17, PAPOLA, WBP1, SACK1E, ARHGEF35, METAP2, TAF3, GPHRB, CCNC, VMA12, BLM, PGS1, C12orf75, NSUN7, ZNF730, PKN2, NUP35, IL19, LILRA6, ACTB,
HAPLN2, ACO2, RAP1B, DNAAF10, FNTB, SARS2, PDAP1, TIMM8A, KRTAP5-3, SEC63, GTF3C3, MRPS34, BNIP3, MRPL28, PIGW, COX18, TACC3, CCDC66, DYNC2LI1, NDUFA11, HSCB, CLDND2, TNPO1, SLC25A5, RBSN,
TUFM, ATAD1, PFDN1, DPY30, VPS50, TSLIG3B, CHORDC1, DPAGT1, YWHAE, TIMM29, CROCC, TAMM41, TIMM22, RNF212B, NXF2, GAPDH, PSG6, MRPS18C, URM1, LRRC8C, DLGAP1, CNOT1, DEFB4A, ADH5, OSBPL1A,
TIMCC, FXN, COIL, ATP5PO, GBP5, FLVCR2, FAM91A1, RSPH9, TCEAL3, MCPH1, SYT15, HMGB3, MYL12A, NMT1, CAMLG, NAA25, GTF2IRD2B, KIF14, BORA, GTF3C5, PPIL1, MAP1LC3B, RMI2, ARL1, MIS18A,
LPA, RPUSD4, SHQ1, TSEN54, UBA6, INPP5F, DDX3X, MRPL38, GLMN, MARS2, MRPL45, C2orf76, NSMCE1, PPP2CA, MED8, UBE2H, ALG13, ARFRP1, COX5A, PYURF, TAF13, MARCHF5, PSMG1, H2BC26, ZMAT5,
INTS10, BCS1L, ATP5F1C, HAPSTR1, RIC1, DNAJC9, DNLZ, DEFB103A, FAM149B1, ZNF486, SUGT1, MTIF2, HNRNPM, CEACAM3, RTCB, TTC4, NSMCE2, NDUFB4, CTAG1B, DIDO1, PTMS, GOT2, PDCD6IP, SLIRP, NARS2,
PREPL, TRNAU1AP, LILRA1, HSPD1, NUMA1, TMEM258, RNF103-CHMP3, PELO, POLRMT, TPRKB, NFYB, CDAN1, CRIPTO, FUBP1, NAE1, CNOT9, ATP5PF, HSPA13, DNM1L, PDSS1, RWDD4, KISS1, KRT81, CXXC1, KRTAP5-5,
ATP5PB, PSMG2, RAD9A
